Organism: Mus musculus
Source: miEAA, GO Annotations indirect mature

microRNAs (2):
- mmu-miR-199b-3p
- mmu-miR-15a-5p

microRNA set: histone H3T45 kinase activity (GO:0140857)
